Organism: Homo sapiens
Source: MSigDB 2026.2.Hs, GO biological process

Members (1842):
AAK1, AANAT, ABCA2, ABCB11, ABHD10, ABHD17A, ABHD17B, ABHD17C, ABI1, ABI2, ABL1, ABL2, ABRAXAS2, ACP4, ACVR1B, ACVR1C, ACVR2A, ADARB1, ADCY8, ADCYAP1, ADGRB1, ADIPOQ, ADM2, ADPRH, ADPRHL1,
ADPRS, AGA, AGAP2, AGBL3, AGT, AIDA, AIPL1, AKT1, AKT1S1, AKT2, AKTIP, ALK, ALOX12B, ALS2, AMBRA1, AMER1, AMFR, ANAPC1, ANAPC10, ANAPC11, ANAPC13, ANAPC15, ANAPC16, ANAPC2, ANAPC4,
ANAPC5, ANAPC7, ANGPT1, ANGPT4, ANKIB1, ANKRD9, ANTKMT, ANXA1, APC, APOA1, APOA2, APPBP2, ARAF, AREL1, ARIH1, ARIH2, ARL2BP, ARMC5, ARNT, ARRB1, ARRB2, ARRDC1, ARRDC3, ARRDC4, ASB1,
ASB10, ASB11, ASB12, ASB13, ASB14, ASB15, ASB16, ASB17, ASB18, ASB2, ASB3, ASB4, ASB5, ASB6, ASB7, ASB8, ASB9, ASPSCR1, ATAT1, ATE1, ATF2, ATG10, ATG101, ATG13, ATG14,
ATG16L1, ATG3, ATG4A, ATG4B, ATG4C, ATG4D, ATG5, ATG7, ATM, ATPSCKMT, ATXN3, ATXN3L, AURKA, AURKB, AURKC, AXIN1, B4GALT7, BABAM2, BAG2, BAG5, BAG6, BANK1, BAP1, BARD1, BAZ1B,
BCCIP, BCL10, BCL11A, BCL2, BCR, BEX1, BEX2, BEX3, BEX4, BFAR, BIRC2, BIRC3, BIRC6, BIRC7, BIRC8, BLK, BLM, BLMH, BMAL1, BMI1, BMP2, BMP4, BMX, BRAF, BRAP,
BRAT1, BRCA1, BRCC3, BRMS1, BRSK1, BRSK2, BTBD1, BTK, BTRC, C10orf90, C3, C9orf72, CACTIN, CACUL1, CADM4, CALCA, CAMK2B, CAMK2D, CAMK4, CAMKK2, CAMLG, CAND1, CAND2, CAPN3, CARD10,
CARD14, CASS4, CAV1, CBFB, CBL, CBLB, CBLC, CBLL1, CBLL2, CBX4, CCAR2, CCDC88A, CCL11, CCL2, CCNA2, CCNB1IP1, CCNE1, CCNE2, CCNF, CCNG1, CCNK, CCNT1, CCNT2, CCNY, CD300A,
CD80, CDC14B, CDC16, CDC20, CDC23, CDC25A, CDC25B, CDC25C, CDC26, CDC27, CDC34, CDC37, CDC42BPA, CDC42BPB, CDC42BPG, CDC6, CDCA3, CDK1, CDK10, CDK11A, CDK11B, CDK12, CDK16, CDK17, CDK2,
CDK5R1, CDK5R2, CDK5RAP1, CDK5RAP3, CDK9, CDKL1, CDKL3, CDKN1A, CDKN1B, CDKN2A, CDKN3, CDYL, CEACAM1, CENPS, CENPX, CEP295, CEP41, CEP43, CEP63, CEP78, CEP85, CFAP20, CHEK2, CHFR, CHM,
CHML, CHMP6, CHP1, CHRM3, CHRNA7, CHST4, CIB1, CILK1, CISH, CLIP3, CLK2, CLK3, CLOCK, CNKSR3, CNOT4, CNOT7, CNOT9, CNTF, COL3A1, COMMD1, COP1, COPS2, COPS3, COPS4, COPS5,
COPS6, COPS7A, COPS7B, COPS8, COPS9, CORO1C, CPE, CRBN, CREB1, CREBL2, CRIPTO, CRTAP, CRY1, CSF1R, CSK, CSKMT, CSNK1A1, CSNK1D, CSNK1E, CSNK1G2, CSNK1G3, CSNK2A1, CSNK2A3, CSPG4, CSTA,
CTDNEP1, CTDP1, CTDSP1, CTDSP2, CTF1, CTH, CTNNB1, CTTNBP2NL, CTU1, CTU2, CUL1, CUL2, CUL3, CUL4A, CUL4B, CUL5, CUL7, CUL9, CYLD, DAPK1, DAPK2, DAPK3, DAPP1, DAXX, DBNDD2,
DCAF1, DCAF10, DCAF11, DCAF12, DCAF13, DCAF15, DCAF16, DCAF17, DCAF4, DCAF5, DCAF6, DCAF7, DCAF8, DCLK1, DCST1, DCUN1D1, DCUN1D2, DCUN1D3, DCUN1D4, DCUN1D5, DDA1, DDB1, DDB2, DDR1, DDR2,
DDRGK1, DDX3X, DEFB114, DEPTOR, DERL1, DESI1, DET1, DIP2A, DIP2B, DIPK2A, DIRAS3, DMPK, DMTN, DNAJA1, DNAJA3, DNAJB2, DNAJC24, DNAJC3, DOK7, DPH1, DPH2, DPH3, DPH3P1, DPH5, DPH6,
DPH7, DR1, DSCC1, DSP, DTL, DTX1, DTX2, DTX3, DTX3L, DTX4, DUSP1, DUSP11, DUSP12, DUSP13B, DUSP18, DUSP2, DUSP21, DUSP26, DUSP29, DUSP3, DUSP5, DUSP6, DUSP7, DUSP9, DYNAP,
DYRK1A, DYRK1B, DYRK2, DYRK3, DZIP3, E4F1, ECT2, EDEM1, EDEM2, EDEM3, EEF2K, EEF2KMT, EFEMP1, EGF, EGFR, EGLN2, EGLN3, EGR1, EGR2, EHMT1, EHMT2, EID3, EIF2AK1, EIF2AK4, EIPR1,
ELANE, ELOB, ELOC, ENC1, EP300, EPAS1, EPHA3, EPHA7, EPHB1, EPHB2, EPM2A, ERBB2, ERBB4, ERCC6, ERCC8, EREG, ERG, ERN1, ERN2, ERRFI1, ESCO1, ESCO2, ETAA1, ETF1, EVPL,
EYA1, EZH2, F13A1, FAM107A, FAM170A, FAM20A, FAM20C, FANCI, FANCL, FANCM, FASTK, FAU, FAXDC2, FBH1, FBLN1, FBXL12, FBXL15, FBXL17, FBXL2, FBXL21P, FBXL22, FBXL3, FBXL5, FBXL7, FBXO10,
FBXO11, FBXO2, FBXO22, FBXO24, FBXO25, FBXO28, FBXO3, FBXO30, FBXO31, FBXO32, FBXO33, FBXO38, FBXO4, FBXO43, FBXO45, FBXO46, FBXO5, FBXO6, FBXO7, FBXO9, FBXW11, FBXW12, FBXW2, FBXW5, FBXW7,
FBXW8, FEM1A, FEM1B, FEM1C, FER, FES, FGF1, FGF10, FGF18, FGF19, FGF2, FGF7, FGFR1, FGFR2, FGFR3, FGFR4, FGR, FICD, FIRRM, FKBP8, FLCN, FLNA, FLT1, FLT3, FLT4,
FN1, FN3K, FN3KRP, FNTA, FNTB, FOXF2, FOXO1, FRY, FSCB, FXYD1, FYN, FZR1, G2E3, G3BP1, G3BP2, GABARAP, GADD45A, GAN, GAPDH, GAS6, GGCX, GLUL, GLYCTK, GMCL2, GMFB,
GMFG, GNL3, GNL3L, GOLGA2, GOLGA7, GPER1, GPLD1, GPRC5A, GPS1, GPS2, GSK3A, GSK3B, GSKIP, GSPT1, GTF2B, GTF2H1, GTPBP4, HACE1, HAMP, HASPIN, HAT1, HCK, HCST, HDAC3, HDAC4,
HDAC6, HDAC7, HDAC8, HECTD1, HECTD2, HECTD3, HECTD4, HECW1, HECW2, HERC1, HERC2, HERC2P3, HERC3, HERC4, HERC5, HERC6, HES1, HGS, HHATL, HIF1A, HINT1, HIPK1, HIPK2, HIPK3, HLCS,
HLTF, HMGA2, HSP90AA1, HSP90AB1, HSP90AB3P, HSPA1A, HSPA1B, HSPA5, HSPB1, HSPBP1, HTATIP2, HUWE1, IBTK, IFI27, IFIH1, IFNG, IFNL1, IFNL4, IFT54, IGF1, IGF1R, IGFBP3, IKBKB, IL10, IL10RA,
IL10RB, IL11, IL12A, IL13, IL13RA1, IL15, IL17A, IL17B, IL17C, IL17F, IL17RA, IL17RB, IL17RC, IL17RE, IL18, IL20, IL21, IL25, IL2RG, IL31RA, IL34, IL4, IL4R, IL6, IL7,
IL7R, ILF3, INAVA, INCA1, ING4, ING5, INSM1, INSR, IP6K2, IP6K3, IRAK1, IRAK2, IRAK3, IRAK4, IRF2BP1, IRF2BPL, IRGM, ISG15, ITCH, ITGB1BP1, ITGB2, ITLN1, IVL, IVNS1ABP, JADE2,
JAK1, JAK2, JAK3, JMJD4, JMJD6, JMJD7, JOSD1, JOSD2, JTB, KALRN, KAT14, KAT2A, KAT2B, KAT7, KBTBD13, KBTBD2, KBTBD6, KBTBD7, KBTBD8, KCMF1, KCTD10, KCTD11, KCTD13, KCTD21, KCTD6,
KCTD9, KDM1A, KDM4D, KDM8, KDR, KEAP1, KIAA1586, KIF14, KIT, KLF15, KLHDC1, KLHDC10, KLHDC2, KLHDC3, KLHL10, KLHL12, KLHL13, KLHL15, KLHL17, KLHL18, KLHL2, KLHL20, KLHL21, KLHL22, KLHL24,
KLHL25, KLHL3, KLHL31, KLHL36, KLHL40, KLHL41, KLHL42, KLHL7, KLHL8, KLHL9, KMT5A, KSR1, LACRT, LAPTM5, LAT, LATS1, LATS2, LCMT1, LCP2, LEP, LIAS, LIAT1, LIF, LILRA5, LIMCH1,
LIMK1, LIMK2, LIPE, LIPT1, LIPT2, LMO7, LMTK2, LNPEP, LNX1, LORICRIN, LOX, LOXL1, LOXL2, LOXL3, LRR1, LRRC41, LRRK2, LRSAM1, LTA, LTB, LTBR, LTK, LTN1, LYN, LYPLA1,
LZTR1, MACROD1, MACROD2, MAD2L1, MAD2L2, MAGEA2, MAGEA2B, MAGEC2, MAGEF1, MAGEL2, MAK, MALT1, MAML1, MAN1A1, MAN1B1, MANBA, MAP2K1, MAP2K2, MAP2K3, MAP3K1, MAP3K11, MAP3K12, MAP3K20, MAP3K21, MAP3K3,
MAP3K4, MAP3K6, MAP3K7, MAP3K8, MAP3K9, MAP4K1, MAP4K2, MAP4K3, MAP4K4, MAPK1, MAPK10, MAPK15, MAPK3, MAPK4, MAPK6, MAPK8, MAPK8IP1, MAPK9, MAPKAPK5, MARCHF1, MARCHF10, MARCHF11, MARCHF2, MARCHF3, MARCHF4,
MARCHF5, MARCHF6, MARCHF6-DT, MARCHF7, MARCHF8, MARCHF9, MARK1, MARK2, MARK3, MARK4, MAST1, MAST2, MAST3, MATK, MBIP, MBOAT4, MCRS1, MDM2, MED1, MED10, MED11, MED12, MED17, MED21, MED30,
MED31, MED7, MED8, MELK, MERTK, METAP1D, METTL18, MEX3B, MGRN1, MIB1, MIB2, MID2, MINAR1, MINDY3, MINDY4, MINDY4B, MINK1, MIR101-1, MIR138-1, MKNK1, MKNK2, MKRN1, MKRN2, MKRN3, MMD,
MMD2, MMP15, MMP9, MOB1B, MOCS3, MORC3, MRNIP, MSL2, MST1, MST1R, MT3, MTA1, MTBP, MTM1, MTMR3, MTMR6, MTMR7, MTOR, MUL1, MUSK, MYCBP2, MYCNOS, MYD88, MYDGF, MYLIP,
MYLK, MYLK2, MYO3A, N4BP1, NAA11, NAA20, NAA50, NAA60, NAA80, NAE1, NAGPA, NAT10, NAT8, NAT8B, NBN, NDFIP1, NDFIP2, NDUFAB1, NDUFAF7, NDUFS4, NEDD4, NEDD4L, NEDD8, NEDD9, NEK1,
NEK10, NEK11, NEK3, NEK4, NEK6, NEK7, NEURL1, NEURL1B, NEURL2, NEURL3, NEUROD2, NFATC2IP, NFE2L2, NFX1, NHERF1, NHLRC1, NHLRC3, NIBAN1, NLK, NLRP2B, NMT1, NMT2, NNAT, NNMT, NOD2,
NOLC1, NOP53, NOS2, NOTUM, NPEPPS, NPPA, NPTN, NQO1, NRG1, NSD1, NSMCE1, NSMCE2, NSMCE3, NSMCE4A, NT5C2, NTAQ1, NTMT1, NTRK1, NTRK2, NUAK1, NUAK2, NUB1, NXN, OARD1, OBI1,
ODAM, OGA, OGFOD1, OGT, OS9, OSM, OTUB1, OTUB2, OTUD1, OTUD3, OTUD4, OTUD5, OTUD6A, OTUD6B, OTUD7A, OTUD7B, OTULIN, OXSR1, P3H1, P3H2, P3H3, P3H4, P4HB, PADI4, PAK2,
PAQR3, PARD3, PARK7, PARP1, PARP10, PARP11, PARP12, PARP14, PARP15, PARP16, PARP2, PARP3, PARP4, PARP6, PARP8, PARP9, PASK, PAXIP1, PCK1, PCMTD1, PCNP, PDCD10, PDCD4, PDCD6, PDCL3,
PDF, PDGFA, PDGFB, PDGFRA, PDGFRB, PDK3, PDP1, PDPK1, PDXP, PDZRN3, PEAK1, PEF1, PELI1, PELI2, PELI3, PER2, PEX10, PEX12, PEX2, PGGT1B, PHEX, PHF2, PHF23, PHF7, PHIP,
PHKA2, PHKG2, PIAS1, PIAS2, PIAS3, PIAS4, PIBF1, PICK1, PIK3C3, PIK3CA, PIK3CD, PIK3CG, PIK3R1, PIK3R4, PIK3R5, PIK3R6, PIKFYVE, PILRB, PIM2, PIN1, PINK1, PINX1, PJA2, PKDCC, PKIA,
PKMYT1, PKN1, PKN2, PKN3, PLAA, PLAT, PLAUR, PLK1, PLK2, PLK3, PLPP6, PLXNB2, PML, PORCN, PPIA, PPIL1, PPIL2, PPM1A, PPM1B, PPM1D, PPM1E, PPM1G, PPM1M, PPP1CA, PPP1CB,
PPP1CC, PPP1R11, PPP1R12A, PPP1R15B, PPP2CA, PPP2CB, PPP2R2A, PPP2R3A, PPP2R3B, PPP3CA, PPP3CB, PPP3CC, PPP4R1, PPP4R2, PPP5C, PPP6C, PPT1, PRAME, PRAMEF6, PRAMEF9, PRDM12, PRDX4, PRICKLE1, PRKACA, PRKACB,
PRKAG1, PRKAR1A, PRKAR1B, PRKAR2A, PRKAR2B, PRKCA, PRKCB, PRKCD, PRKCE, PRKCG, PRKCH, PRKCI, PRKCZ, PRKD1, PRKD2, PRKD3, PRKDC, PRKN, PRKX, PRLR, PRMT3, PRMT5, PROM2, PRPF19, PRR5L,
PRRT1, PSMD10, PSMD14, PTEN, PTK2B, PTK6, PTPN1, PTPN11, PTPN12, PTPN13, PTPN14, PTPN18, PTPN2, PTPN21, PTPN22, PTPN4, PTPN5, PTPN6, PTPN7, PTPN9, PTPRB, PTPRC, PTPRE, PTPRF, PTPRH,
PTPRJ, PTPRK, PTPRN2, PTPRR, PTPRS, PTPRT, PTPRU, PTPRZ1, PTTG1IP, PYCARD, QPCT, RAB3GAP1, RAB3GAP2, RAB40A, RAB40AL, RAB40B, RAB40C, RAB6A, RABGGTA, RABGGTB, RABL3, RAC1, RACK1, RAD18, RAF1,
RAG1, RALBP1, RANBP2, RANGAP1, RAP1A, RAP2B, RAP2C, RAPGEF2, RARA, RARRES2, RASD2, RASGRP1, RASSF1, RASSF2, RB1, RB1CC1, RBBP6, RBCK1, RBX1, RC3H1, RC3H2, RCE1, RCHY1, RELA, RFFL,
RFWD3, RGS14, RHBDD1, RHOA, RHOBTB2, RING1, RIOX1, RIOX2, RIPK1, RIPK2, RIPK3, RLIM, RMND5A, RNASEL, RNF10, RNF103, RNF11, RNF111, RNF112, RNF113A, RNF114, RNF115, RNF121, RNF122, RNF123,
RNF125, RNF126, RNF128, RNF13, RNF130, RNF133, RNF135, RNF138, RNF139, RNF14, RNF141, RNF144A, RNF144B, RNF146, RNF149, RNF152, RNF157, RNF166, RNF167, RNF168, RNF169, RNF170, RNF180, RNF181, RNF182,
RNF183, RNF185, RNF186, RNF187, RNF19A, RNF19B, RNF2, RNF20, RNF208, RNF212, RNF212B, RNF213, RNF216, RNF217, RNF220, RNF223, RNF225, RNF227, RNF228, RNF25, RNF26, RNF31, RNF34, RNF38, RNF39,
RNF4, RNF40, RNF41, RNF43, RNF44, RNF5, RNF6, RNF7, RNF8, RNFT1, ROCK1, ROCK2, ROS1, RPGR, RPN2, RPS2, RPS27A, RPS3, RPS6KA1, RPS6KA4, RPS6KA5, RPS6KB1, RSPO1, RTRAF, RUNX3,
RUSC1, RWDD3, S100A12, S100A8, S100A9, SAE1, SAMSN1, SASH1, SBF1, SDE2, SDHAF2, SELENOK, SELENOO, SEMA4D, SENP1, SENP2, SENP3, SENP5, SENP6, SENP7, SENP8, SEPHS1, SEPTIN4, SERP1, SERTAD1,
SESN2, SETD2, SETD6, SETD7, SFN, SFRP1, SFRP2, SGF29, SGK2, SH3RF1, SH3RF2, SH3RF3, SHARPIN, SHMT2, SHPRH, SIAH1, SIAH2, SIK1, SIK2, SIK3, SIRT1, SIRT2, SIRT3, SIRT4, SIRT5,
SIRT6, SIRT7, SKP1, SKP2, SLC35A1, SLF1, SLF2, SLIT2, SLK, SMC5, SMC6, SMG1, SMG8, SMURF1, SMURF2, SMYD2, SNRK, SNRPB, SNRPD3, SNX6, SNX9, SOCS1, SOCS2, SOCS3, SOCS4,
SOCS5, SOCS6, SOCS7, SPATA2, SPHK1, SPOP, SPOPL, SPRR1A, SPRR1B, SPRTN, SPRY2, SPSB1, SPSB2, SPSB3, SPSB4, SQSTM1, SRC, SRCIN1, SRMS, SRPK1, SRPK2, SSH1, SSH2, ST3GAL1, ST6GALNAC2,
ST8SIA2, ST8SIA4, STAMBP, STAMBPL1, STAT2, STK10, STK11, STK16, STK17A, STK17B, STK24, STK25, STK26, STK3, STK33, STK38, STK38L, STK39, STK4, STOX1, STRADA, STRADB, STT3A, STT3B, STUB1,
STX1A, SUMF1, SUMF2, SUMO1, SUMO1P1, SUMO2, SUMO3, SUMO4, SVBP, SVIP, SYAP1, SYK, SYVN1, TAB2, TADA2A, TADA3, TAF1, TAF7, TANK, TAOK3, TARBP2, TARDBP, TBC1D7, TBK1, TBX1,
TCF25, TEC, TENM1, TESK2, TFAP4, TGFBR1, TGM1, TGM3, TGM5, THOP1, THPO, THY1, TIPARP, TLR3, TLR6, TMEM129, TMIGD1, TNFAIP1, TNFAIP3, TNFRSF10A, TNFRSF10B, TNFRSF18, TNFRSF1A, TNFRSF1B, TNFSF15,
TNFSF18, TNIK, TNIP1, TNK1, TNK2, TNKS, TNKS2, TNNI3K, TNS2, TOLLIP, TOM1L1, TOPORS, TOR1A, TP53RK, TPD52L1, TPP2, TPPP, TPST1, TPST2, TPTE, TPX2, TRAF2, TRAF3IP2, TRAF4, TRAF6,
TRAF7, TRAIP, TRIB1, TRIB2, TRIB3, TRIM10, TRIM11, TRIM13, TRIM17, TRIM2, TRIM21, TRIM22, TRIM23, TRIM24, TRIM25, TRIM26, TRIM27, TRIM28, TRIM3, TRIM31, TRIM32, TRIM33, TRIM34, TRIM35, TRIM36,
TRIM37, TRIM38, TRIM39, TRIM4, TRIM40, TRIM41, TRIM44, TRIM45, TRIM47, TRIM5, TRIM52, TRIM55, TRIM56, TRIM58, TRIM59, TRIM6, TRIM62, TRIM63, TRIM65, TRIM68, TRIM69, TRIM7, TRIM71, TRIM72, TRIM8,
TRIM9, TRIML1, TRIML2, TRIOBP, TRIP12, TRPC4AP, TRPM4, TSG101, TSPO, TSPYL2, TSPYL5, TSSK2, TSSK6, TTBK2, TTC3, TTC36, TTL, TTLL1, TTLL10, TTLL11, TTLL13, TTLL3, TTLL4, TTLL5, TTLL6,
TTLL7, TTLL8, TULP4, TXK, TYK2, U2AF2, UBA1, UBA2, UBA3, UBA5, UBA52, UBA6, UBA7, UBAC1, UBB, UBC, UBD, UBE2A, UBE2B, UBE2C, UBE2D1, UBE2D2, UBE2D3, UBE2D4, UBE2E1,
UBE2E2, UBE2E3, UBE2F, UBE2G1, UBE2G2, UBE2H, UBE2I, UBE2J1, UBE2J2, UBE2K, UBE2L3, UBE2L5, UBE2L6, UBE2M, UBE2N, UBE2NL, UBE2O, UBE2Q1, UBE2Q2, UBE2QL1, UBE2R2, UBE2S, UBE2T, UBE2U, UBE2V1,
UBE2V2, UBE2W, UBE2Z, UBE3A, UBE3B, UBE3C, UBE3D, UBE4A, UBE4B, UBL4A, UBOX5, UBQLN1, UBR1, UBR2, UBR3, UBR4, UBR5, UBR7, UBXN1, UCHL1, UCHL3, UCHL5, UFC1, UFL1, UFM1,
UFSP1, UGCG, UGGT1, UGGT2, UHMK1, UHRF1, UHRF2, ULK1, ULK2, ULK3, UNC119, UNKL, URM1, USP1, USP10, USP11, USP12, USP13, USP14, USP15, USP16, USP17L1, USP17L10, USP17L11, USP17L12,
USP17L13, USP17L15, USP17L17, USP17L18, USP17L19, USP17L2, USP17L20, USP17L21, USP17L22, USP17L23, USP17L24, USP17L3, USP17L4, USP17L5, USP17L6P, USP17L7, USP17L8, USP18, USP19, USP2, USP20, USP21, USP22, USP24, USP25,
USP26, USP27X, USP28, USP29, USP3, USP30, USP31, USP32, USP33, USP34, USP35, USP36, USP37, USP38, USP39, USP4, USP40, USP42, USP43, USP44, USP45, USP46, USP47, USP48, USP49,
USP5, USP50, USP51, USP53, USP54, USP6, USP7, USP8, USP9X, USP9Y, USPL1, UVRAG, UVSSA, VCP, VCPIP1, VCPKMT, VEGFA, VEGFB, VHL, VIPAS39, VKORC1, VKORC1L1, VPS11, VPS18, VPS25,
VPS28, VPS33B, VRK1, VRK2, WASHC1, WDFY2, WDR24, WDR5, WDR77, WDSUB1, WDTC1, WFS1, WNK1, WNK2, WNK3, WNK4, WNT5A, WSB1, WSB2, WWP1, WWP2, XBP1, XIAP, YEATS2, YES1,
YOD1, YWHAG, YWHAZ, ZAP70, ZBED1, ZBED3, ZBTB16, ZC3H12A, ZC4H2, ZDHHC11, ZDHHC12, ZDHHC14, ZDHHC15, ZDHHC17, ZDHHC18, ZDHHC19, ZDHHC2, ZDHHC21, ZDHHC22, ZDHHC23, ZDHHC3, ZDHHC5, ZDHHC7, ZDHHC8, ZDHHC9,
ZFP91, ZFYVE28, ZGPAT, ZMIZ1, ZMIZ2, ZNF268, ZNF451, ZNF598, ZNF738, ZNRF1, ZNRF2, ZNRF3, ZNRF4, ZRANB1, ZSWIM2, ZSWIM8, ZZZ3

Gene list: GOBP_PROTEIN_MODIFICATION_PROCESS
protein modification process
Exact source: GO:0036211
